# SOBLIDOTIN

Organism: Homo sapiens
Source: Probes & Drugs

Targets (15):
- TUBA3E (tubulin alpha 3e): inhibitor; drug target
- TUBB8 (tubulin beta 8 class VIII): inhibitor; drug target
- TUBB4B (tubulin beta 4B class IVb): inhibitor; drug target
- TUBB1 (tubulin beta 1 class VI): inhibitor; drug target
- TUBB2A (tubulin beta 2A class IIa): inhibitor; drug target
- TUBA1A (tubulin alpha 1a): inhibitor; drug target
- TUBA3C (tubulin alpha 3c): inhibitor; drug target
- TUBA1B (tubulin alpha 1b): inhibitor; drug target
- TUBB (tubulin beta class I): inhibitor; drug target
- TUBB6 (tubulin beta 6 class V): inhibitor; drug target
- TUBA4A (tubulin alpha 4a): inhibitor; drug target
- TUBB3 (tubulin beta 3 class III): inhibitor; drug target
- TUBB4A (tubulin beta 4A class IVa): inhibitor; drug target
- TUBB2B (tubulin beta 2B class IIb): inhibitor; drug target
- TUBA1C (tubulin alpha 1c): inhibitor; drug target
